CTCF (Homo sapiens): relations recorded in MSigDB transcription factor motif sets

CTCF has its expression controlled by ATF4; CREB1; E2F1; E4F1; EGR1; EGR2; EGR3; ELF1; EN1; ETS1; ETS2; FOXA1; FOXD1; FOXF2; FOXM1; FOXN1; GATA1; GATA6; GTF3A; HNF1A; IL10; LEF1; LMO2; MAZ; NR1H3.
CTCF has its expression controlled by NRF1; PAX3; PAX4; PITX2; PTF1A; RB1; SP1; SPZ1; SREBF1; STAT6; TBP; TEF; TFAP2A; TFAP2C; TFDP1; TGIF1; TLX2; VDR; YY1; ZBTB14; ZEB1.